# GOBP_ASSOCIATIVE_LEARNING

Organism: Mus musculus
Source: MSigDB 2026.2.Mm, GO biological process

associative learning

Members (141):
Abca7, Abcc8, Abl1, Abl2, Adam2, Adcy3, Adra1b, Adrb2, Agt, Ahr, Ap1s2, Apbb1, App, Asic1, Atp1a2, Atp1a3, Atxn1, B4galt2, Bdnf, Braf, Brsk1, Btg2, Cacna1c, Cacna1e, Cartpt,
Cck, Cdk5, Chrd, Chrna7, Chrnb2, Ckap5, Cln3, Cln8, Clstn2, Cntnap2, Cntnap3, Comt, Creb1, Crh, Crhr1, Csmd1, Ctns, Dbh, Dcdc2a, Ddhd2, Deaf1, Drd1, Drd2, Drd3, Drd4,
Drd5, Fos, Foxb1, Gabra5, Ghrl, Glp1r, Gria1, Gria2, Grin1, Grin2a, Grin2b, Grm5, Grm7, Gsk3b, Gucy2d, Hif1a, Hmgcr, Hrh1, Hrh2, Htt, Idua, Ift20, Itgb1, Kit, Kmt2a,
Kras, Lgmn, Lrrn4, Map1a, Mecp2, Meis2, Mtor, Mup20, Ndrg4, Neto1, Neurod2, Nf1, Nlgn3, Nog, Nps, Nptn, Nptx2, Nr3c1, Nrgn, Nts, Ntsr1, Oprk1, Oprl1, Pde1b, Pde8b,
Pgrmc1, Pianp, Pias1, Pln, Ppp1r1b, Ppt1, Rag1, Rapgef3, Reln, Rgs14, Ric8a, Rin1, Sct, Sgk1, Shank1, Shank2, Shank3, Sigmar1, Slc1a1, Slc6a1, Slc6a4, Slc7a11, Snap25, Specc1, Srcin1,
Srf, Syngap1, Synpo, Tac1, Tacr1, Tacr3, Tafa2, Tanc1, Tbr1, Tnr, Tpbg, Tsc1, Ttc36, Tuba1a, Ucn, Zzef1

Exact source: GO:0008306
